CAMK2D (calcium/calmodulin dependent protein kinase II delta)
Homo sapiens, PTMsigDB

Category: kinase substrate sites from in vitro kinase-to-phosphosite screens

Substrates and sites (142):
- RSL24D1 (ribosomal L24 domain containing 1): S68
- PJA2 (praja ring finger ubiquitin ligase 2): S253
- TNS1 (tensin 1): S621
- YBX1 (Y-box binding protein 1): S167
- TPI1 (triosephosphate isomerase 1): S97; S198
- EIF5B (eukaryotic translation initiation factor 5B): S183; S190; S137
- KPNA2 (karyopherin subunit alpha 2): T73
- ARFGAP2 (ARF GTPase activating protein 2): S325; S261
- SUB1 (SUB1 regulator of transcription): S12; S104; S111; S58
- ELAC2 (elaC ribonuclease Z 2): S212
- LSM14A (LSM14A mRNA processing body assembly factor): S333
- PKM (pyruvate kinase M1/2): T95
- SH3PXD2A (SH3 and PX domains 2A): S845
- RBM39 (RNA binding motif protein 39): S314
- PA2G4 (proliferation-associated 2G4): S2
- NOC2L (NOC2 like nucleolar associated transcriptional repressor): S673
- BCLAF1 (BCL2 associated transcription factor 1): S215
- RRM1 (ribonucleotide reductase catalytic subunit M1): S780
- SRSF3 (serine and arginine rich splicing factor 3): S5
- HNRNPK (heterogeneous nuclear ribonucleoprotein K): S393; S396
- IKBKG (inhibitor of nuclear factor kappa B kinase regulatory subunit gamma): S196
- RPL4 (ribosomal protein L4): S55
- DAB2 (DAB adaptor protein 2): S612
- PRKD1 (protein kinase D1): S249
- EPB41 (erythrocyte membrane protein band 4.1): T859
- ASRGL1 (asparaginase and isoaspartyl peptidase 1): T32
- NPM1 (nucleophosmin 1): S4
- TAGLN2 (transgelin 2): S94
- HNRNPH1 (heterogeneous nuclear ribonucleoprotein H1): S23
- RPS4X (ribosomal protein S4 X-linked): S204
- H1-4 (H1.4 linker histone, cluster member): S55
- LMO7 (LIM domain 7): S370
- HNRNPU (heterogeneous nuclear ribonucleoprotein U): S59; S566; S780; T563
- ATP5F1A (ATP synthase F1 subunit alpha): S65
- PEA15 (proliferation and apoptosis adaptor protein 15): S116
- ARHGAP21 (Rho GTPase activating protein 21): S1431
- DDX46 (DEAD-box helicase 46): S199
- ABCF1 (ATP binding cassette subfamily F member 1): S140; S105; S595; T108
- UPF3B (UPF3B regulator of nonsense mediated mRNA decay): S166
- YWHAE (tyrosine 3-monooxygenase/tryptophan 5-monooxygenase activation protein epsilon): T232
- PIP5K1A (phosphatidylinositol-4-phosphate 5-kinase type 1 alpha): S473
- EPRS1 (glutamyl-prolyl-tRNA synthetase 1): S747
- PRDX2 (peroxiredoxin 2): S112
- ZNF593 (zinc finger protein 593): S98
- MACF1 (microtubule actin crosslinking factor 1): S3271
- ANKS1A (ankyrin repeat and sterile alpha motif domain containing 1A): S663
- DDX19A (DEAD-box helicase 19A): T467
- PALLD (palladin, cytoskeletal associated protein): S479
- YBX3 (Y-box binding protein 3): S201; S203; S204
- MFAP1 (microfibril associated protein 1): S132; S133
- LDHB (lactate dehydrogenase B): S44
- RRP1B (ribosomal RNA processing 1B): S404
- COX4I1 (cytochrome c oxidase subunit 4I1): S72; S74
- FASN (fatty acid synthase): S286
- RPL3 (ribosomal protein L3): S265
- CKB (creatine kinase B): S163
- SVIL (supervillin): S488; S542
- CAMK2A (calcium/calmodulin dependent protein kinase II alpha): T305; T306
- TJP1 (tight junction protein 1): S971; S1031
- TAF7 (TATA-box binding protein associated factor 7): S171
- SSBP1 (single stranded DNA binding protein 1): S67
- KIF5B (kinesin family member 5B): S950
- PDAP1 (PDGFA associated protein 1): S57; S60
- DYNLL1 (dynein light chain LC8-type 1): S14
- RPS26 (ribosomal protein S26): S54; S57
- AKAP12 (A-kinase anchoring protein 12): S143
- ALYREF (Aly/REF export factor): S8
- PRDX6 (peroxiredoxin 6): S186
- CCDC6 (coiled-coil domain containing 6): S323; S328
- SRRM2 (serine/arginine repetitive matrix 2): S854
- CAMK2B (calcium/calmodulin dependent protein kinase II beta): S315; T306; T307; T311
- SRSF1 (serine and arginine rich splicing factor 1): S182
- SNU13 (small nuclear ribonucleoprotein 13): S122
- NSFL1C (NSFL1 cofactor): S192
- RPS28 (ribosomal protein S28): S23
- OSTF1 (osteoclast stimulating factor 1): S202
- CAMSAP2 (calmodulin regulated spectrin associated protein family member 2): S1286; S437
- PPP1R2 (protein phosphatase 1 regulatory inhibitor subunit 2): S121; S122
- ARL6IP4 (ARF like GTPase 6 interacting protein 4): S137
- TUBB (tubulin beta class I): T285; T290
- SERBP1 (SERPINE1 mRNA binding protein 1): S199; S391; S394; S243; T388
- NELFE (negative elongation factor complex member E): S165; S131
- ATF2 (activating transcription factor 2): S62
- PDIA3 (protein disulfide isomerase family A member 3): S474
- KPNA3 (karyopherin subunit alpha 3): S56
- SUGP1 (SURP and G-patch domain containing 1): S326
- CTTN (cortactin): S282; S322
- COLGALT1 (collagen beta(1-O)galactosyltransferase 1): S616
- KIAA1143 (KIAA1143): S146
- NUSAP1 (nucleolar and spindle associated protein 1): S347
- ANLN (anillin, actin binding protein): S225
- RBM10 (RNA binding motif protein 10): S732
- CNOT12 (CCR4-NOT transcription complex subunit 12): S1620; S899; S437
- ARFGAP3 (ARF GTPase activating protein 3): S323
- SNRNP70 (small nuclear ribonucleoprotein U1 subunit 70): S410
- SUPT16H (SPT16 homolog, facilitates chromatin remodeling subunit): S650
- EIF3C (eukaryotic translation initiation factor 3 subunit C): S39
- HDGF (heparin binding growth factor): S83
- IMPDH2 (inosine monophosphate dehydrogenase 2): S416
- CAPZA1 (capping actin protein of muscle Z-line subunit alpha 1): S106
- DPF2 (double PHD fingers 2): S113; S117
- EEF1D (eukaryotic translation elongation factor 1 delta): S86
- APC (APC regulator of Wnt signaling pathway): S1760; S2028
- GCN1 (GCN1 activator of EIF2AK4): S2657
- CSDE1 (cold shock domain containing E1): T761
- HNRNPA1 (heterogeneous nuclear ribonucleoprotein A1): S158; S22
- CEP170 (centrosomal protein 170): S881
- VIPAS39 (VPS33B interacting protein, apical-basolateral polarity regulator, spe-39 homolog): T21
- HDAC7 (histone deacetylase 7): S542
- RPLP0 (ribosomal protein lateral stalk subunit P0): S242
- PDCD4 (programmed cell death 4): S46; S49
- TBC1D5 (TBC1 domain family member 5): S541
- DFFA (DNA fragmentation factor subunit alpha): S28
- ZRANB2 (zinc finger RANBP2-type containing 2): S120; S188
- HNRNPM (heterogeneous nuclear ribonucleoprotein M): S579; S489
- EIF2A (eukaryotic translation initiation factor 2A): S501
- YAP1 (Yes1 associated transcriptional regulator): S109
- MCRIP2 (MAPK regulated corepressor interacting protein 2): S82
- PRCC (proline rich mitotic checkpoint control factor): T261
- EIF4B (eukaryotic translation initiation factor 4B): S131; T205
- H1-2 (H1.2 linker histone, cluster member): S2; T4
- NUCLEOLIN (nucleolin multifunctional protein): S580; S591
- WASHC2A (WASH complex subunit 2A): S1032; S1033
- NUCKS1 (nuclear casein kinase and cyclin dependent kinase substrate 1): S113
- BPTF (bromodomain PHD finger transcription factor): S1310
- CALD1 (caldesmon 1): S52
- NOP2 (NOP2 nucleolar protein): S36
- LRRFIP2 (LRR binding FLII interacting protein 2): S18
- DCTN1 (dynactin subunit 1): S380
- AARSD1 (alanyl-tRNA synthetase domain containing 1): S174
- EIF3G (eukaryotic translation initiation factor 3 subunit G): S189; T190
- NUP98 (nucleoporin 98 and 96 precursor): T687
- LRPAP1 (LDL receptor related protein associated protein 1): S247
- PARG (poly(ADP-ribose) glycohydrolase): S25
- PRRC2C (proline rich coiled-coil 2C): T1244
- HDAC2 (histone deacetylase 2): S394
- HSP90AB1 (heat shock protein 90 alpha family class B member 1): S615; T616
- TALDO1 (transaldolase 1): S13
- SYNPO (synaptopodin): S19
- GTF2F1 (general transcription factor IIF subunit 1): T156
- EPS8L2 (EPS8 signaling adaptor L2): S709
- HDGFL2 (HDGF like 2): S396; S369
